Organism: Rattus norvegicus
Source: Rat Genome Database disease ontology annotations
Evidence codes: ISO sequence orthology

Genes annotated directly (1):
- Terb1 (telomere repeat binding bouquet formation protein 1): ISO from OMIM; ISO from ClinVar PMID:25741868

Disease: spermatogenic failure 60
A spermatogenic failure that is characterized by male infertility due to nonobstructive azoospermia that has material basis in homozygous or compound heterozygous mutation in the TERB1 gene on chromosome 16q22.1.
Identifier: DOID:0112355
Synonyms: SPGF 60; SPGF60
Parent terms: is a autosomal recessive disease; is a spermatogenic failure; is a azoospermia
